Relations of Homo sapiens PRY in curated interaction databases, through Pathway Commons

PRY interacts with DCAF10 (BioGRID) [PMID 33961781].